autosomal recessive congenital ichthyosis 8
Mus musculus, Alliance of Genome Resources disease annotations

An autosomal recessive congenital ichthyosis characterized by diffuse lamellar ichthyosis, slight facial erythema, hyperkeratosis, orthokeratosis, hypergranulosis, and acanthosis that has material basis in homozygous mutation in the LIPN gene on chromosome 10q23.

Identifier: DOID:0060717
Synonyms: ARCI8; lamellar ichthyosis 4; late-onset lamellar ichthyosis; LI4; LIPN-RELATED CONDITION
Parent terms: is a autosomal recessive congenital ichthyosis
Evidence codes: IEA electronic annotation

Associated genes (1):
- Lipn (lipase family member N): implicated via orthology, IEA based on LIPN (Hsa)
